bronchiectasis
Homo sapiens, Harmonizome dataset HPO Gene-Disease Associations

A bronchial disease that is a chronic inflammatory condition of one or more bronchi or bronchioles marked by dilatation and loss of elasticity of the walls resulting from damage to the airway wall leading to the formation of small sacs on the bronchial wall and impairment of cilia mobility in the lung. Inflammation of the bronchial wall increases mucus secretion which serves as a breeding ground for bacteria. Bronchiectasis is caused by repeated respiratory infections, immune deficiency disorders, hereditary disorders (cystic fibrosis or primary ciliary dyskinesia), mechanical factors (inhaled object or a lung tumor) or inhaling toxic substances. (Human Disease Ontology, DOID_9563)

Link: http://compbio.charite.de/hpoweb/showterm?id=HP:0002110
Set type: phenotype
Association: gene-phenotype associations by mapping disease genes to disease phenotypes
Measurement: association by data aggregation

Genes (43):
- ATM (ATM serine/threonine kinase)
- BLM (BLM RecQ like helicase)
- CCDC39 (coiled-coil domain 39 molecular ruler complex subunit)
- CCDC40 (coiled-coil domain 40 molecular ruler complex subunit)
- CCNO (cyclin O)
- CD8A (CD8 subunit alpha)
- CFAP298 (cilia and flagella associated protein 298)
- CFTR (CF transmembrane conductance regulator)
- DNAAF1 (dynein axonemal assembly factor 1)
- DNAAF11 (dynein axonemal assembly factor 11)
- DNAAF19 (dynein axonemal assembly factor 19)
- DNAAF3 (dynein axonemal assembly factor 3)
- DNAAF4 (dynein axonemal assembly factor 4)
- DNAH11 (dynein axonemal heavy chain 11)
- DNAI1 (dynein axonemal intermediate chain 1)
- DNAI2 (dynein axonemal intermediate chain 2)
- DNAL1 (dynein axonemal light chain 1)
- DNMT3B (DNA methyltransferase 3 beta)
- DRC1 (dynein regulatory complex subunit 1)
- DRC2 (dynein regulatory complex subunit 2)
- HYDIN (HYDIN axonemal central pair apparatus protein)
- ICOS (inducible T cell costimulator)
- IGHM (immunoglobulin heavy constant mu)
- IL21R (interleukin 21 receptor)
- LRBA (LPS responsive beige-like anchor protein)
- NBN (nibrin)
- ODAD1 (outer dynein arm docking complex subunit 1)
- ODAD2 (outer dynein arm docking complex subunit 2)
- PGM3 (phosphoglucomutase 3)
- PIK3CD (phosphatidylinositol-4,5-bisphosphate 3-kinase catalytic subunit delta)
- RIN2 (Ras and Rab interactor 2)
- RSPH1 (radial spoke head component 1)
- RSPH4A (radial spoke head component 4A)
- RSPH9 (radial spoke head component 9)
- SCNN1A (sodium channel epithelial 1 subunit alpha)
- SCNN1B (sodium channel epithelial 1 subunit beta)
- SCNN1G (sodium channel epithelial 1 subunit gamma)
- SPAG1 (sperm associated antigen 1)
- TAP1 (transporter 1, ATP binding cassette subfamily B member)
- TAP2 (transporter 2, ATP binding cassette subfamily B member)
- TAPBP (TAP binding protein)
- TNFRSF13B (TNF receptor superfamily member 13B)
- ZMYND10 (zinc finger MYND-type containing 10)
